Isolated somatotropin deficiency
Homo sapiens, Enrichr library DisGeNET

Set type: genes associated with a disease
Resource: https://www.disgenet.org

Genes (71):
- ADNP (activity dependent neuroprotector homeobox)
- AKT3 (AKT serine/threonine kinase 3)
- ALB (albumin)
- ALMS1 (ALMS1 centrosome and basal body associated protein)
- ARNT2 (aryl hydrocarbon receptor nuclear translocator 2)
- BMP2 (bone morphogenetic protein 2)
- BTK (Bruton tyrosine kinase)
- CDKN1C (cyclin dependent kinase inhibitor 1C)
- CELSR2 (cadherin EGF LAG seven-pass G-type receptor 2)
- CLCNKB (chloride voltage-gated channel Kb)
- CYP21A2 (cytochrome P450 family 21 subfamily A member 2)
- EIF2S3 (eukaryotic translation initiation factor 2 subunit gamma)
- FLNB (filamin B)
- FSD1 (fibronectin type III and SPRY domain containing 1)
- FSD1L (fibronectin type III and SPRY domain containing 1 like)
- GH1 (growth hormone 1)
- GHRH (growth hormone releasing hormone)
- GHRHR (growth hormone releasing hormone receptor)
- GLI2 (GLI family zinc finger 2)
- GLI3 (GLI family zinc finger 3)
- GMNN (geminin DNA replication inhibitor)
- GNAS (GNAS complex locus)
- H19 (H19 imprinted maternally expressed transcript)
- HERC2 (HECT and RLD domain containing E3 ubiquitin protein ligase 2)
- HESX1 (HESX homeobox 1)
- HGH1 (HGH1 cochaperone)
- IARS2 (isoleucyl-tRNA synthetase 2, mitochondrial)
- IFT172 (intraflagellar transport 172)
- IGF1 (insulin like growth factor 1)
- IGF2 (insulin like growth factor 2)
- IGFBP3 (insulin like growth factor binding protein 3)
- IGHD (immunoglobulin heavy constant delta)
- KATNIP (katanin interacting protein)
- KIAA0753 (KIAA0753)
- LEP (leptin)
- LEPR (leptin receptor)
- LHX3 (LIM homeobox 3)
- LPL (lipoprotein lipase)
- MAGEL2 (MAGE family member L2)
- MARS2 (methionyl-tRNA synthetase 2, mitochondrial)
- MKRN3 (makorin ring finger protein 3)
- MKRN3-AS1 (MKRN3 antisense RNA 1)
- NDN (necdin, MAGE family member)
- NPAP1 (nuclear pore associated protein 1)
- NR3C1 (nuclear receptor subfamily 3 group C member 1)
- OTX2 (orthodenticle homeobox 2)
- PDE4D (phosphodiesterase 4D)
- PHEX (phosphate regulating endopeptidase X-linked)
- PITX2 (paired like homeodomain 2)
- PNPLA6 (patatin like domain 6, lysophospholipase)
- POMC (proopiomelanocortin)
- POU1F1 (POU class 1 homeobox 1)
- PREPL (prolyl endopeptidase like)
- PRKAR1A (protein kinase cAMP-dependent type I regulatory subunit alpha)
- PROKR2 (prokineticin receptor 2)
- PROP1 (PROP paired-like homeobox 1)
- PWAR1 (Prader Willi/Angelman region RNA 1)
- PWRN1 (Prader-Willi region non-protein coding RNA 1)
- RNPC3 (RNA binding region (RNP1, RRM) containing 3)
- SIN3A (SIN3 transcription regulator family member A)
- SLC29A3 (solute carrier family 29 member 3)
- SNHG14 (small nucleolar RNA host gene 14)
- SNORD115-1 (small nucleolar RNA, C/D box 115-1)
- SNORD116-1 (small nucleolar RNA, C/D box 116-1)
- SNRPN (small nuclear ribonucleoprotein polypeptide N)
- SOX3 (SRY-box transcription factor 3)
- STAT5B (signal transducer and activator of transcription 5B)
- TBCE (tubulin folding cofactor E)
- TP63 (tumor protein p63)
- VPS13B (vacuolar protein sorting 13 homolog B)
- WASHC5 (WASH complex subunit 5)
